Cell type: microglial cell, allen brain
Species: Homo sapiens
Database: Human Reference Atlas ASCT+B tables
Organ: allen brain

Gene markers (16):
- ABCC4 (ATP binding cassette subfamily C member 4 (PEL blood group))
- ADAM28 (ADAM metallopeptidase domain 28)
- APBB1IP (amyloid beta precursor protein binding family B member 1 interacting protein)
- C3 (complement C3)
- CD83 (CD83 molecule)
- CPM (carboxypeptidase M)
- DIAPH3 (diaphanous related formin 3)
- DOCK8 (dedicator of cytokinesis 8)
- EZH2 (enhancer of zeste 2 polycomb repressive complex 2 subunit)
- F13A1 (coagulation factor XIII A chain)
- HIF1A-AS3 (HIF1A antisense RNA 3)
- MRC1 (mannose receptor C-type 1)
- P2RY12 (purinergic receptor P2Y12)
- RBM47 (RNA binding motif protein 47)
- RHBDF2 (rhomboid 5 homolog 2)
- TBXAS1 (thromboxane A synthase 1)
